GO term: endonucleolytic cleavage in 5'-ETS of tricistronic rRNA transcript (SSU-rRNA, 5.8S rRNA, LSU-rRNA)
Species: Drosophila melanogaster
Database: Gene Ontology annotations
Description: Endonucleolytic cleavage within the 5'-External Transcribed Spacer (ETS) of a tricistronic rRNA transcript that contains the Small Subunit (SSU) rRNA, the 5.8S rRNA, and the Large Subunit (LSU) rRNA in that order from 5' to 3' along the primary transcript. Endonucleolytic cleavage within the 5'-ETS of the pre-RNA is conserved as one of the early steps of rRNA processing in all eukaryotes, but the specific position of cleavage is variable.
Identifier: GO:0000480
Parent terms: is a endonucleolytic cleavage of tricistronic rRNA transcript (SSU-rRNA, 5.8S rRNA, LSU-rRNA); part of maturation of SSU-rRNA from tricistronic rRNA transcript (SSU-rRNA, 5.8S rRNA, LSU-rRNA)
Aspect: biological process
Evidence codes: IBA biological aspect of ancestor

Genes annotated directly: involved in, IBA (13):
- CG11123 (uncharacterized protein)
- CG17652 (uncharacterized protein)
- CG32706 (uncharacterized protein)
- Rrp5 (Ribosomal RNA Processing 5)
- CG4554 (uncharacterized protein)
- CG32708 (uncharacterized protein)
- CG1671 (uncharacterized protein)
- CG6999 (uncharacterized protein)
- CG10993 (uncharacterized protein)
- CG40813 (uncharacterized protein)
- CG41562 (uncharacterized protein)
- wcd (wicked)
- Rtc1 (Rtc1)
